Set: Axonal neuropathy
Species: Homo sapiens
Database: Enrichr library Jensen DISEASES
Set type: genes associated with a disease
Resource: http://diseases.jensenlab.org/

Genes (17):
- MED25 (mediator complex subunit 25)
- SPTLC1 (serine palmitoyltransferase long chain base subunit 1)
- DDHD1 (DDHD domain containing 1)
- TOP1 (DNA topoisomerase I)
- MTRFR (mitochondrial translation release factor in rescue)
- DDHD2 (DDHD domain containing 2)
- ATCAY (ATCAY kinesin light chain interacting caytaxin)
- KIF1A (kinesin family member 1A)
- C19orf12 (chromosome 19 open reading frame 12)
- TDP1 (tyrosyl-DNA phosphodiesterase 1)
- SPG21 (SPG21 abhydrolase domain containing, maspardin)
- HINT1 (histidine triad nucleotide binding protein 1)
- PDK3 (pyruvate dehydrogenase kinase 3)
- TRIM2 (tripartite motif containing 2)
- TFG (trafficking from ER to golgi regulator)
- DNAJB2 (DnaJ heat shock protein family (Hsp40) member B2)
- ATAD3C (ATPase family AAA domain containing 3C)
